Organism: Homo sapiens
Source: DisGeNET, all sources
Class: Anatomical Abnormality

Score 0.1 to 0.3 (8):
- FBLN1 (fibulin 1)
- FGF9 (fibroblast growth factor 9)
- FGFR3 (fibroblast growth factor receptor 3)
- HOXD13 (homeobox D13)
- TCF12 (transcription factor 12)
- TWIST1 (twist family bHLH transcription factor 1)
- ZIC1 (Zic family zinc finger 1)
- BHLHA9 (basic helix-loop-helix family member a9)

Score below 0.1, mostly text-mined (3):
- LRP4 (LDL receptor related protein 4)
- GREM1 (gremlin 1, DAN family BMP antagonist)
- FMN1 (formin 1)

Disease: Metacarpal synostosis
UMLS: C4021398
